PD134835
Homo sapiens, Probes & Drugs

Targets (9):
- KLK2 (kallikrein related peptidase 2): biochemical pActivity 6.14
- PLG (plasminogen): biochemical pActivity 5.21
- KLK8 (kallikrein related peptidase 8): biochemical pActivity 5.3
- F2 (coagulation factor II, thrombin): biochemical pActivity 4.77
- NGFG: biochemical pActivity 5.86
- PLAT (plasminogen activator, tissue type): biochemical pActivity 4.17
- PLAU (plasminogen activator, urokinase): covalent; biochemical pActivity 6.05
- KLK4 (kallikrein related peptidase 4): biochemical pActivity 7.82
- F10 (coagulation factor X): covalent; biochemical pActivity 4.86
